# BH domain binding

Organism: Canis lupus familiaris
Source: Gene Ontology annotations
Aspect: molecular function
Evidence codes: IEA electronic annotation

Binding to a Bcl-2 homology (BH) protein domain. Bcl-2-related proteins share homology in one to four conserved regions designated the Bcl-2 homology (BH) domains BH1, BH2, BH3 and BH4. These domains contribute at multiple levels to the function of these proteins in cell death and survival. Anti-apoptotic members of the Bcl-2 family have four BH domains (BH1-BH4). Pro-apoptotic members have fewer BH domains.

Genes annotated directly: enables, IEA (8):
- BAK1 (BCL2 antagonist/killer 1)
- BOK (BCL2 family apoptosis regulator BOK)
- BCL2A1 (BCL2 related protein A1)
- BCL2L2 (BCL2 like 2)
- BAX (BCL2 associated X, apoptosis regulator)
- BCL2 (BCL2 apoptosis regulator)
- MCL1 (MCL1 apoptosis regulator, BCL2 family member)
- BCL2L1 (BCL2 like 1)

Identifier: GO:0051400
Synonyms: Bcl-2 homology domain binding
Parent terms: is a protein domain specific binding
Child terms with annotated genes: BH3 domain binding (2)
